# Multiple pulmonary cysts

Organism: Homo sapiens
Source: Human Phenotype Ontology gene annotations

The presence of multiple lung cysts.

Genes with this phenotype in their diseases (4):
- CCR2 (C-C motif chemokine receptor 2): Cystic Disease of Lung (OMIM:219600)
- FLCN (folliculin): Birt-Hogg-Dubé syndrome (ORPHA:122, frequent); Birt-Hogg-Dube syndrome 1 (OMIM:135150)
- PRDM10 (PR/SET domain 10): Birt-Hogg-Dubé syndrome (ORPHA:122, frequent)
- YARS1 (tyrosyl-tRNA synthetase 1): neurologic, endocrine, and pancreatic disease, multisystem, infantile-onset 2 (OMIM:619418, 1/2)

Further genes annotated to more specific terms (19):
TERC, PARN, SFTPA1, SREBF1, DPP9, FAM13A, SFTPC, CFAP221, ABCA3, RTEL1, STN1, ATP11A, SFTPA2, MUC5B, TERT, WNT4, TTC7A, DSP, PI4KA

Identifier: HP:0005948
Synonyms: Cystic lung disease; Multiple lung cysts
Parent terms: is a Pulmonary cyst
Child terms with annotated genes: Fibrocystic lung disease (1); Congenital pulmonary airway malformation (4); Honeycomb lung (14)
